PD233012
Homo sapiens, Probes & Drugs

Targets (7):
- CYP1A2 (cytochrome P450 family 1 subfamily A member 2): biochemical pActivity 5.85
- CYP2C19 (cytochrome P450 family 2 subfamily C member 19): biochemical pActivity 6.1
- CYP2C9 (cytochrome P450 family 2 subfamily C member 9): biochemical pActivity 5.55
- CYP2D6 (cytochrome P450 family 2 subfamily D member 6 (gene/pseudogene)): biochemical pActivity 5.05
- HPGD (15-hydroxyprostaglandin dehydrogenase): biochemical pActivity 4.85
- POLB (DNA polymerase beta): biochemical pActivity 4.05
- RORC (RAR related orphan receptor C): biochemical pActivity 5.65
